GO term: negative regulation of establishment of protein localization
Species: Mus musculus
Database: Gene Ontology annotations
Description: Any process that stops, prevents or reduces the frequency, rate or extent of establishment of protein localization.
Identifier: GO:1904950
Synonyms: down regulation of establishment of protein localisation; down regulation of establishment of protein localization; down regulation of protein positioning; down regulation of protein recruitment; down-regulation of establishment of protein localisation; down-regulation of establishment of protein localization
Parent terms: is a negative regulation of biological process; is a regulation of establishment of protein localization
Regulates: negatively regulates establishment of protein localization
Child terms with annotated genes: negative regulation of protein transport (151); negative regulation of protein targeting to membrane (7); negative regulation of establishment of protein localization to telomere (1)
Aspect: biological process
Evidence codes: ISO sequence orthology

Genes annotated directly (1):
- Coro2b (coronin, actin binding protein, 2B): acts upstream of or within, ISO (occurs in podocyte; occurs in focal adhesion; has input UniProtKB:P05556) PMID:29162887

Further genes annotated to more specific terms (159):
Abcc8, Acvr1c, Adipoq, Adra2a, Adtrp, Akap1, Aldh7a1, Angpt1, Anxa1, Anxa5, Apod, Apoe, Bard1, Cabp1, Ccn3, Cd200, Cd36, Cdk5, Chga, Chp1, Crhr2, Csk, Csprs, Cyp51, Ddi2,
Derl2, Derl3, Dmtn, Dph3, Drd2, Drd3, Drd4, Ei24, Eny2, Epha5, Erlec1, Erp29, F2r, Fam3d, Fam76b, Fermt1, Fkbp1b, Foxo1, Frmd4a, Gbp4, Gdi1, Ghrl, Ghsr, Gnao1, Gnaz,
Hadh, Hdac1, Hdac3, Hmgcr, Hnf4a, Idh2, Idua, Ifnb1, Il12a, Il12b, Il1b, Inhbb, Inpp5k, Ins1, Ins2, Irs1, Itgb1bp1, Jagn1, Kcnb1, Kcne1, Kcnj11, Kcnj6, Kcnq1, Klf7, Lypla1,
Lyplal1, Madd, Map4k4, Mdfic, Midn, Mtnr1a, Mtnr1b, Mup1, Mup11, Mup2, Mup3, Mup4, Mup5, Ndfip1, Ndfip2, Ndufaf2, Neo1, Nf1, Nfkbia, Nmu, Nmur1, Nos1, Npff, Nr1h3, Ogt,
Oprm1, Os9, Park7, Pde1c, Pde3b, Pde4c, Pde8b, Pfkl, Pim3, Pkdcc, Pkia, Pkig, Ppm1f, Ppp3ca, Prkn, Psmd9, Ptger3, Ptpmt1, Ptpn11, Rab11fip1, Rab11fip3, Rab11fip5, Rab23, Rangap1, Rest,
Rhbdf1, Rhbdf2, Rptor, Rsad2, Sergef, Sirt4, Sirt6, Snx12, Snx3, Sp100, Srcin1, Srebf1, Srrm3, Stxbp5l, Sumo1, Svip, Syt4, Sytl4, Tbc1d1, Terf1, Tgs1, Txn1, Ubac2, Ube2g2, Ube2j1,
Ucp2, Ufm1, Usp17le, Uts2, Vsnl1, Wwp2, Yod1, Ywhab, Ywhae
